Organism: Homo sapiens
Source: Harmonizome dataset HPO Gene-Disease Associations
Set type: phenotype
Association: gene-phenotype associations by mapping disease genes to disease phenotypes
Measurement: association by data aggregation

Genes (7):
GFI1B, VKORC1, F2, PMM2, GGCX, F10, PRF1

Gene list: abnormality of prothrombin
An anomaly of clotting factor II, which is known as prothrombin, a vitamin K-dependent proenzyme that functions in the blood coagulation cascade. (Human Phenotype Ontology, HP_0012200)
Link: http://compbio.charite.de/hpoweb/showterm?id=HP:0012200
